microRNA set: RP11-474D1.4
Species: Homo sapiens
Database: miEAA, NPInter mature

microRNAs (4):
- hsa-miR-138-2-3p
- hsa-miR-186-3p
- hsa-miR-4782-5p
- hsa-miR-488-3p
